Organism: Homo sapiens
Source: miEAA, GO Annotations indirect mature

microRNAs (75):
- hsa-miR-6791-3p
- hsa-miR-219a-1-3p
- hsa-miR-629-3p
- hsa-miR-377-5p
- hsa-miR-1321
- hsa-miR-6836-3p
- hsa-miR-1910-3p
- hsa-miR-1184
- hsa-miR-650
- hsa-miR-3158-5p
- hsa-miR-646
- hsa-miR-3174
- hsa-miR-6867-3p
- hsa-miR-6829-3p
- hsa-miR-6808-5p
- hsa-miR-149-5p
- hsa-miR-3934-5p
- hsa-miR-664a-5p
- hsa-miR-3658
- hsa-miR-6516-5p
- hsa-miR-4692
- hsa-miR-216b-5p
- hsa-miR-6807-5p
- hsa-miR-34a-5p
- hsa-miR-92a-3p
- hsa-miR-2355-5p
- hsa-miR-4258
- hsa-miR-17-3p
- hsa-miR-455-3p
- hsa-miR-4647
- hsa-miR-3152-5p
- hsa-miR-193b-3p
- hsa-miR-6893-5p
- hsa-miR-3612
- hsa-miR-335-5p
- hsa-miR-6511b-5p
- hsa-miR-4257
- hsa-miR-1207-3p
- hsa-miR-6753-5p
- hsa-miR-6511a-5p
- hsa-miR-7856-5p
- hsa-miR-4736
- hsa-miR-4514
- hsa-miR-7113-5p
- hsa-miR-452-3p
- hsa-miR-6782-3p
- hsa-miR-6832-3p
- hsa-miR-2467-3p
- hsa-miR-4426
- hsa-miR-218-5p
- hsa-miR-940
- hsa-miR-30c-5p
- hsa-miR-4701-5p
- hsa-miR-6811-5p
- hsa-miR-4739
- hsa-miR-6499-3p
- hsa-miR-1205
- hsa-miR-4441
- hsa-miR-4270
- hsa-miR-4794
- hsa-miR-4713-5p
- hsa-miR-4662b
- hsa-miR-3126-3p
- hsa-miR-4756-5p
- hsa-miR-6754-5p
- hsa-miR-552-3p
- hsa-miR-6778-3p
- hsa-miR-571
- hsa-miR-3064-5p
- hsa-miR-6504-5p
- hsa-miR-7108-3p
- hsa-miR-1827
- hsa-miR-16-5p
- hsa-miR-4530
- hsa-miR-6086

microRNA set: positive regulation of MHC class I biosynthetic process (GO:0045345)
